Organism: Homo sapiens
Source: Enrichr library Virus-Host PPI P-HIPSTer 2020
Set type: human proteins that interact, or are predicted to interact, with a virus or viral protein
Resource: http://phipster.org/

Genes (23):
ATM, BAG3, CD8A, EGFR, ESR1, FN1, GRB2, ITGA4, LILRB1, PSMD4, SFN, SRC, STAT1, STAT3, UBC, VCAM1, VHL, YWHAB, YWHAE, YWHAG, YWHAH, YWHAQ, YWHAZ

Gene set: Cercopithecine alphaherpesvirus 2 envelope glycoprotein G (gene: US4)
